Set: tcr
Species: Homo sapiens
Database: Harmonizome dataset GeneRIF Biological Term Annotations
Set type: biological term
Association: gene-biological term associations from literature-supported statements describing functions of genes
Measurement: association by literature curation

Genes (183):
ABL1, ACTA1, AFF1, AKT1, ANKS1B, ANXA1, AP2M1, APBB1IP, ASCL1, ATM, BCL2, BCL2L11, BRAF, BSG, C12orf42, CAMK2G, CARD11, CBL, CCR7, CD160, CD1D, CD247, CD28, CD3D, CD3E,
CD3G, CD40, CD47, CD80, CD81, CD86, CD8A, CDC42SE1, CDKN1B, CLEC2D, CLTC, CSF3, CSK, CTLA4, CTNNB1, CXCR4, DBNL, DLG1, DLL4, DOK2, DUOX1, EFNA2, ERBB2, ERCC6, ERCC8,
ETV6, EZR, FAS, FCER1G, FCGR3A, FGFR1, FOXP3, GATA3, GCG, GCGR, GNAQ, H2AX, HLA-A, HLA-B, HLA-G, HSH2D, ICAM1, IL17A, IL2, IL4, IL6, IL7, IL7R, INS, INSR,
IRAK4, ITGA4, ITGAL, ITGB1, ITGB2, ITK, ITPR3, KCNN4, KIDINS220, KIR2DL1, KLF5, KLRB1, KLRC1, KLRD1, KLRK1, KMT2A, LAT, LAT2, LCK, LCP2, LGALS1, LGALS3, LGALS9, LILRB1, LIME1,
LMNA, MALT1, MAP4K1, MAPK1, MAPK3, MBP, MGAT5, MGC16025, MIR146A, MLANA, MTOR, MYB, NCK1, NFKB1, ORAI1, PAEP, PAK2, PALS1, PDCD1, PDCD6IP, PHB1, PIK3C2B, PIK3R1, PLCG1, PLCG2,
PLD2, PRKCA, PRKCQ, PRKD1, PRKD2, PROCR, PSTPIP1, PTEN, PTK2, PTK2B, PTPN22, PTPN6, PTPRC, RAB35, RAG1, RAG2, RASSF5, RELA, RHOH, RUNX1, SGMS1, SH2D1A, SH2D4A, SHC1, SIGLEC7,
SIGLEC9, SKAP1, SLA, SLAMF1, SLC2A1, SP3, SPRY1, ST3GAL1, STIM1, STOML2, TBC1D10A, TBX21, TERF2IP, THEMIS, TLR2, TLR5, TNFRSF14, TNFRSF1B, TRA, TRAF6, TRAV24, TRB, TRD, TRDV2, TRG,
TRGV9, TSG101, USP2, UVSSA, VAV1, WAS, WT1, ZAP70
